Organism: Homo sapiens
Source: Harmonizome dataset DisGeNET Gene-Disease Associations
Set type: disease
Association: gene-disease associations curated from genetic association studies
Measurement: genetic association by data aggregation from genome-wide association and other genetic association studies

Genes (157):
ABCB6, ACADS, ADIPOQ, ADIPOR1, ADIPOR2, AGRP, ALCAM, ANGPTL8, ANKRD36B, APOC3, AR, ARSA, ARSD, ATP10A, ATR, AVP, BCR, BDNF, BEST1, BGLAP, BRAF, CCL5, CD36, CEP63, CHPT1,
CIT, CNR1, CPAP, CRP, CYFIP1, DAG1, DAZ1, DHDDS, DHX40, DIO3, DKK1, DLK1, DMD, EFNB2, EHMT1, EHMT2, EID1, ENHO, EPHB1, F2R, FMO2, FMR1, GABRA5, GABRB3, GABRG3,
GAPDH, GCG, GH1, GHR, GHRH, GHRL, GHSR, GLP1R, GNAQ, GOLGA6A, GREM1, HCRT, HDC, HERC2, HNRNPM, HSPG2, HTR2B, HTR2C, IGF1, IL6, KRAS, LEP, LEPR, LMLN, LZTR1,
MAGED1, MAGEL2, MARK2, MECP2, MEN1, METAP2, MKRN3, MRAP2, MSMB, MST1, MT-CYB, NDN, NHLH2, NIPA1, NIPA2, NPAP1, NPY, NPY2R, NR1I2, NR4A1, NSMCE3, OCA2, PADI4, PCSK1, PDPK1,
PGC, PIK3CA, PIK3CB, PIK3CD, PIK3CG, PML, POM121, POMC, PRDM9, PREPL, PRKCA, PRL, PRNP, PROCR, PTPA, PTPN11, PYY, RAF1, RASA1, RBMY1A1, RBMY1D, RCBTB1, RETN, RIT1, RNF13,
SAG, SCG2, SETDB1, SIM1, SLC52A2, SLC5A2, SLC6A4, SMN1, SMN2, SNRPN, SNURF, SOS1, SOST, STAR, STATH, STMN1, STOML3, STS, TMPRSS13, TNF, TNFRSF11B, TNFSF11, TSPY1, TUBGCP5, TWIST1,
TYR, UBE3A, UROD, VEGFA, ZGLP1, ZNF274, ZNF654

Gene set: Prader-Willi Syndrome
OMIM mapping confirmed by DO. [SN]. (Human Disease Ontology, DOID_11983)
Link: https://www.disgenet.org/browser/0/1/0/C0032897
